# shallow anterior chamber

Organism: Homo sapiens
Source: Harmonizome dataset HPO Gene-Disease Associations
Set type: phenotype
Association: gene-phenotype associations by mapping disease genes to disease phenotypes
Measurement: association by data aggregation

Reduced depth of the anterior chamber, i.e., the anteroposterior distance between the cornea and the iris is decreased. (Human Phenotype Ontology, HP_0000594)

Genes (7):
ADAMTS10, ATOH7, FBN1, LTBP2, NDP, RAB18, TSPAN12

Link: http://compbio.charite.de/hpoweb/showterm?id=HP:0000594
